Organism: Danio rerio
Source: Alliance of Genome Resources disease annotations
Evidence codes: IEA electronic annotation

Associated genes (1):
- ivd (isovaleryl-CoA dehydrogenase): implicated via orthology, IEA based on IVD (Hsa), Ivd (Dme)

Disease: isovaleric acidemia
An organic acidemia that disrupts or prevents normal metabolism of the branched-chain amino acid leucine.
Identifier: DOID:14753
Synonyms: isovaleric acid CoA dehydrogenase deficiency; isovaleric acidemia, type I; Isovaleric Acidemia, Type II; Isovaleric Acidemia, Type III; isovaleric aciduria; Isovaleryl CoA carboxylase deficiency
Parent terms: is a organic acidemia; is a amino acid metabolic disorder
